Gene set: Hypernatriuria
Species: Homo sapiens
Database: Harmonizome dataset DisGeNET Gene-Disease Associations
Description: An increased concentration of sodium(1+) in the urine. (Human Phenotype Ontology, HP_0012605)
Link: https://www.disgenet.org/browser/0/1/0/C3671887
Set type: disease
Association: gene-disease associations curated from genetic association studies
Measurement: genetic association by data aggregation from genome-wide association and other genetic association studies

Genes (17):
AVPR2 B2M BSND CA2 CLCNKA CLCNKB CYP11A1 CYP11B1 HSD3B2 MC2R MRAP NNT SCNN1B SCNN1G SLC9A3 STAR TXNRD2
